Set: PMC7801680-41598 2020 79740 MOESM9 ESM.xlsx-STAT3 Target Genes In AD1-STAT3 Target Genes Predicted By CHIP-seq Overlap With Genes In AD M1 STAT3
Species: Homo sapiens
Database: Enrichr library Rummagene transcription factors
Study: PMC7801680
Set type: gene sets mined from supplementary tables of open-access papers
Resource: https://rummagene.com/

Genes (240):
AARS1, ABI2, ACOT7, ACSL3, ACTR2, ACTR3B, ACVR1B, AFG3L2, ALS2, ANK2, AP2M1, AP3M2, AP3S1, APBA1, ARF3, ARL8B, ARPC3, ASNS, ATAD1, ATL1, ATP2B1, ATP6AP1, ATP6V0A1, ATP6V0D1, ATP6V1A,
ATP6V1B2, ATP6V1G2, ATP8A2, ATR, ATRX, BAG4, BBS7, BECN1, BLOC1S2, BMPR2, BSN, CACNB2, CACYBP, CADPS2, CALM1, CAMK4, CAMKK1, CCT4, CCT6A, CCT7, CCT8, CDH13, CDK17, CDK20, CDK5,
CDK5R1, CDK7, CHRM1, CHRM3, CLCN3, CLCN4, CLSTN1, CLTC, CNIH3, COPS4, CPLX2, CSNK2A1, CSNK2A3, DDX1, DDX25, DDX41, DHX30, DMXL2, DNAJA3, DNAJC5, DNAJC6, DNM1L, DNM3, DYNC1LI1, DYRK1A,
EHD2, EIF4A2, ENC1, EPB41L1, EPB41L3, EPHA4, EPHA5, ETNK1, EXOC8, FAM20B, FARSA, FARSB, FLNA, FLRT3, FZD3, GABARAPL1, GABARAPL3, GAD1, GET3, GFM1, GLRX, GNL3, GOPC, GOT1, GPI,
GPM6A, GRM7, GSK3B, GSPT2, GSS, HK1, HSPA13, HSPA4L, HSPA9, IARS1, ICA1, IDH3G, IP6K1, ITPR1, KIF21A, KIF3A, KIFAP3, KLC1, KRAS, MADD, MAP1S, MAP2K1, MAPK1, MAST3, MKKS,
MOB4, MYH10, NAPA, NAPB, NARS1, NAV3, NDEL1, NEGR1, NKIRAS1, NLK, NME1, NOLC1, NPTN, NRXN1, OLA1, OPA1, ORC4, ORC5, PAFAH1B1, PAIP2, PAK1, PAK4, PANK1, PANK3, PAPSS1,
PDE1A, PDS5B, PFKM, PGK1, PI4KA, PIK3CB, PIP4K2C, PKM, PLCB1, PLK2, PPIP5K2, PPP2CA, PPP3CB, PPP5C, PPT1, PRKAR1B, PRKAR2B, PRKCE, PRKCZ, PSEN2, PSMC2, PSMC6, PTK2B, RAB13, RAB18,
RAB1A, RAB22A, RAB39B, RAB3A, RAB3C, RAB40C, RAB6A, RAB6C, RAB6D, RAN, RAP2A, RAPGEF2, RFK, RGS2, RHEB, RHOT1, RNF6, RPH3A, RPS6KC1, RRAGA, RRAGB, RTCA, RTN3, RTN4, SCAMP1,
SCAMP5, SCN2A, SEZ6L2, SLC12A5, SLC12A7, SLC9A6, SNCA, SOD1, SPOCK1, STAU2, STK24, STMN3, STX7, STXBP1, STYK1, SUCLA2, SUMO1, SV2B, SYDE1, SYNJ1, SYT4, TBK1, TRIM23, TUBA1B, TUBA4A,
TUBB3, UBE2Q1, UHMK1, VAMP1, VDAC1, VDAC2, VDAC3, VPS35, WDR7, XRCC6, YARS1, YME1L1, YWHAG, YWHAH, ZFYVE27
